Organism: Homo sapiens
Source: Rat Genome Database disease ontology annotations
Evidence codes: IAGP association of genotype and phenotype

Genes annotated directly (1):
- FLNB (filamin B): IAGP PMID:16801345

Further genes annotated to more specific terms (4):
B3GAT3, GZF1, CHST3, COL11A2

Disease: Larsen Syndromes
Identifier: DOID:9004353
Parent terms: is a syndrome; is a osteochondrodysplasia
Child terms with annotated genes: Larsen syndrome (3); Larsen-Like Syndromes (3)
